Gene list: Ovariole
Species: Homo sapiens
Database: Enrichr library Jensen TISSUES
Set type: genes or proteins expressed in a tissue or cell type
Resource: http://tissues.jensenlab.org/

Genes (12):
AGO3 COX6C ELAVL2 FAT2 KLHL2 MAEL MARF1 NKTR OTUB1 SLC27A5 TDRD7 ZDHHC21
